microRNA set: positive regulation of hydrogen peroxide-mediated programmed cell death
Species: Homo sapiens
Database: miEAA, miRPathDB GO Biological process mature

microRNAs (2):
- hsa-miR-1179
- hsa-miR-621
